Relations of Homo sapiens XPO1 in curated interaction databases, through Pathway Commons (part 1 of 2)

XPO1 interacts with AAAS (BioGRID) [PMID 26673895]; AAGAB (BioGRID) [PMID 26673895]; AAK1 (BioGRID) [PMID 26673895]; AAMP (BioGRID) [PMID 26673895]; AAR2 (BioGRID) [PMID 28515276]; AARS1 (HPRD) [PMID 16263121]; AATF (BioGRID) [PMID 26673895]; ABCE1 (BioGRID) [PMID 26673895]; ABCF1 (BioGRID) [PMID 26673895]; ABL1 (BIND/BioGRID) [PMID 16109371, 22833565]; ABLIM1 (BioGRID) [PMID 26673895]; ABRAXAS2 (BioGRID) [PMID 26673895]; ABTB2 (BioGRID) [PMID 26673895]; ACAP3 (BioGRID) [PMID 26673895]; ACD (BioGRID) [PMID 26673895]; ACE2 (BioGRID) [PMID 36057605]; ACP3 (BioGRID) [PMID 28675297]; ACTG1 (HPRD) [PMID 16263121]; ACTN1 (HPRD) [PMID 16263121]; ACTR2 (BioGRID) [PMID 26673895]; ACTR3 (BioGRID) [PMID 26673895]; ACTR3B (BioGRID) [PMID 26673895]; ADAR (BioGRID/HPRD) [PMID 11604520, 22833565]; ADD1 (BioGRID) [PMID 26673895]; ADD3 (BioGRID) [PMID 26673895].
XPO1 interacts with AFG2A (BioGRID) [PMID 35271311]; AFG2B (BioGRID) [PMID 26673895]; AFTPH (BioGRID) [PMID 26673895]; AGAP1 (BioGRID) [PMID 26673895]; AGFG1 (BioGRID/HPRD) [PMID 9368759, 26673895]; AGFG2 (BioGRID) [PMID 26673895]; AGK (BioGRID) [PMID 33961781]; AGO1 (IntAct/DIP) [PMID 19955415]; AGO2 (IntAct/DIP) [PMID 19955415]; AGO3 (BioGRID) [PMID 26673895]; AGTPBP1 (BioGRID) [PMID 26673895]; AHCY (BioGRID) [PMID 35831314]; AHCYL1 (BioGRID) [PMID 26673895]; AHCYL2 (BioGRID) [PMID 26673895]; AHR (BioGRID/HPRD) [PMID 12065584, 26673895]; AICDA (IntAct/DIP/BioGRID) [PMID 19412186]; AIMP2 (BioGRID) [PMID 35546148, 35831314]; AIRE (BioGRID) [PMID 20085707]; AIRIM (BioGRID) [PMID 26673895]; AJUBA (BioGRID) [PMID 26673895]; AKAP1 (BioGRID) [PMID 34079125]; AKAP8L (BioGRID) [PMID 26673895]; AKT1S1 (BioGRID) [PMID 26673895]; ALDOA (HPRD) [PMID 16263121]; ALPK1 (BioGRID) [PMID 26673895].
XPO1 interacts with ALYREF (BioGRID) [PMID 26673895]; AMER1 (BioGRID) [PMID 26673895]; AMOTL2 (BioGRID) [PMID 26673895]; ANAPC10 (BioGRID) [PMID 26673895]; ANAPC4 (BioGRID) [PMID 26673895]; ANAPC5 (BioGRID) [PMID 26673895]; ANAPC7 (BioGRID) [PMID 26673895]; ANKRD13A (BioGRID) [PMID 26673895]; ANKRD50 (BioGRID) [PMID 26673895]; ANKRD52 (BioGRID) [PMID 26673895]; ANKRD54 (BioGRID) [PMID 26673895]; ANKRD55 (BioGRID) [PMID 31620119]; ANKS3 (BioGRID) [PMID 26673895]; ANKS6 (BioGRID) [PMID 26673895]; ANKZF1 (BioGRID) [PMID 26673895]; ANP32A (BioGRID/HPRD) [PMID 11565755]; ANP32B (BioGRID/HPRD) [PMID 11565755]; ANXA5 (BioGRID) [PMID 26344197]; AP1B1 (BioGRID) [PMID 26673895]; AP1G1 (BioGRID) [PMID 26673895]; AP1G2 (BioGRID) [PMID 26673895]; AP1M1 (BioGRID) [PMID 26673895]; AP1S1 (BioGRID) [PMID 26673895, 35831314]; AP1S2 (BioGRID) [PMID 26673895]; AP2A1 (BioGRID) [PMID 26673895].
XPO1 interacts with AP2B1 (BioGRID) [PMID 26673895]; AP2M1 (BioGRID) [PMID 26673895, 35831314]; AP3B1 (BioGRID) [PMID 26673895]; AP3D1 (BioGRID) [PMID 26673895]; AP3M1 (BioGRID) [PMID 26673895]; AP3M2 (BioGRID) [PMID 26673895]; AP3S1 (BioGRID) [PMID 26673895]; AP3S2 (BioGRID) [PMID 26673895]; AP4B1 (BioGRID) [PMID 26673895]; AP4E1 (BioGRID) [PMID 26673895]; AP4M1 (BioGRID) [PMID 26673895]; APBA3 (BioGRID) [PMID 26673895]; APC (BioGRID) [PMID 12070164]; APLNR (IntAct/BioGRID) [PMID 28514442, 33961781]; APP (IntAct) [PMID 30664241]; AQP3 (BioGRID) [PMID 33961781]; AR (BioGRID) [PMID 35785414]; ARAF (BioGRID) [PMID 26673895, 29777862]; ARAP3 (BioGRID) [PMID 26673895]; ARCN1 (BioGRID) [PMID 26673895]; ARFGAP1 (BioGRID) [PMID 26673895]; ARFGAP2 (BioGRID) [PMID 26673895]; ARFGAP3 (BioGRID) [PMID 26673895]; ARHGAP1 (BioGRID) [PMID 26673895]; ARHGAP12 (BioGRID) [PMID 26673895].
XPO1 interacts with ARHGAP21 (BioGRID) [PMID 26673895]; ARHGAP24 (BioGRID) [PMID 36168627]; ARHGAP25 (BioGRID) [PMID 32203420]; ARHGAP29 (BioGRID) [PMID 26673895]; ARHGAP31 (BioGRID) [PMID 32203420]; ARHGAP36 (BioGRID) [PMID 32203420]; ARHGEF1 (BioGRID) [PMID 26673895]; ARHGEF16 (BioGRID) [PMID 32203420]; ARHGEF3 (BioGRID) [PMID 26673895]; ARK2N (BioGRID) [PMID 26673895]; ARL14EP (BioGRID) [PMID 26673895]; ARL6IP4 (BioGRID) [PMID 26673895]; ARMC6 (IntAct/BioGRID) [PMID 26496610]; ARPC1A (BioGRID) [PMID 26673895]; ARPC1B (BioGRID) [PMID 26673895]; ARPC2 (BioGRID) [PMID 26673895]; ARPC3 (BioGRID) [PMID 26673895]; ARPC4 (BioGRID) [PMID 26673895]; ARPC5L (BioGRID) [PMID 26673895]; ARPIN (BioGRID) [PMID 26673895]; ARRB2 (BioGRID) [PMID 26673895]; ARRDC1 (BioGRID) [PMID 26673895]; ASCC1 (BioGRID) [PMID 26673895]; ASH2L (BioGRID) [PMID 26673895]; ASXL1 (BioGRID) [PMID 32683582].
XPO1 interacts with ATF2 (HPRD) [PMID 16511568]; ATG12 (BioGRID) [PMID 26673895]; ATG16L1 (BioGRID) [PMID 26673895]; ATG16L2 (BioGRID) [PMID 26673895]; ATG2A (BioGRID) [PMID 26673895]; ATG3 (BioGRID) [PMID 26673895]; ATG5 (BioGRID) [PMID 26673895]; ATP2A1 (BioGRID) [PMID 34079125]; ATXN3 (BioGRID) [PMID 30455355]; AURKA (BioGRID) [PMID 26673895]; AURKB (IntAct/BioGRID) [PMID 26673895, 32707033]; AVEN (BioGRID) [PMID 26673895]; AVPI1 (BioGRID) [PMID 26673895]; AXIN1 (BioGRID) [PMID 26673895]; BACH1 (BioGRID) [PMID 15175654, 26673895, 27393035]; BAP1 (BioGRID) [PMID 35446349]; BASP1 (BioGRID) [PMID 26344197]; BBS10 (BioGRID) [PMID 26673895]; BCAS3 (BioGRID) [PMID 26673895]; BCAS4 (BioGRID) [PMID 26673895]; BCL10 (BioGRID) [PMID 26673895]; BCLAF1 (BioGRID) [PMID 26673895]; BCR (BioGRID) [PMID 26673895]; BECN1 (BioGRID/HPRD) [PMID 11309306, 26673895]; BEGAIN (BioGRID) [PMID 26673895].
XPO1 interacts with BICD2 (BioGRID) [PMID 26673895]; BIN3 (BioGRID) [PMID 26673895]; BIRC3 (BioGRID) [PMID 30948266]; BIRC5 (IntAct/BioGRID/HPRD) [PMID 17099693]; BLOC1S3 (BioGRID) [PMID 26673895]; BLOC1S4 (BioGRID) [PMID 26673895]; BLOC1S5 (BioGRID) [PMID 26673895]; BLZF1 (BioGRID) [PMID 26673895]; BMP2K (BioGRID) [PMID 26673895]; BORA (BioGRID) [PMID 26673895]; BRCA1 (BioGRID) [PMID 26831064]; BRCA2 (IntAct/DIP/BioGRID) [PMID 24013206]; BRD4 (BioGRID) [PMID 32416067]; BTBD7 (BioGRID) [PMID 26673895]; BUB1B (BioGRID) [PMID 26673895]; BUB3 (BioGRID) [PMID 26673895]; BYSL (BioGRID) [PMID 26673895]; C11orf52 (BioGRID) [PMID 34079125]; C12orf43 (BioGRID) [PMID 26673895]; C14orf119 (BioGRID) [PMID 26673895]; C15orf39 (BioGRID) [PMID 26673895]; C19orf44 (BioGRID) [PMID 26673895]; C1orf174 (BioGRID) [PMID 26673895]; C1orf198 (BioGRID) [PMID 26673895]; C2orf68 (BioGRID) [PMID 26673895].
XPO1 interacts with C5orf24 (BioGRID) [PMID 35831314]; C5orf34 (BioGRID) [PMID 26673895]; C9orf40 (BioGRID) [PMID 26673895]; C9orf78 (BioGRID) [PMID 35241646]; CA9 (BioGRID) [PMID 23181366]; CAD (BioGRID) [PMID 22939629, 26344197]; CAMK1D (BioGRID) [PMID 22863883]; CAMSAP2 (BioGRID) [PMID 26673895]; CAPN2 (BioGRID) [PMID 22863883]; CASC3 (BioGRID) [PMID 26673895]; CAVIN3 (BioGRID) [PMID 26673895]; CBL (BioGRID) [PMID 26673895]; CBX3 (BioGRID) [PMID 32203172]; CC2D1A (BioGRID) [PMID 26673895]; CCAR2 (BioGRID) [PMID 26673895]; CCDC124 (BioGRID) [PMID 26673895]; CCDC174 (BioGRID) [PMID 26673895]; CCDC28A (BioGRID) [PMID 26673895]; CCDC6 (BioGRID) [PMID 26673895]; CCDC8 (BioGRID) [PMID 24711643]; CCDC85C (BioGRID) [PMID 26673895]; CCDC88A (BioGRID) [PMID 26673895]; CCNB1 (BioGRID) [PMID 26673895]; CCNB2 (BioGRID) [PMID 26673895]; CCND1 (BioGRID) [PMID 12529437, 21654808].
XPO1 interacts with CCNF (BioGRID) [PMID 36114006]; CCP110 (BioGRID) [PMID 26673895]; CCT4 (BioGRID) [PMID 22939629]; CCT5 (BioGRID) [PMID 22939629]; CD274 (BioGRID) [PMID 36376293]; CDA (BioGRID) [PMID 26344197]; CDC123 (BioGRID) [PMID 26673895]; CDC20 (BioGRID) [PMID 26673895]; CDC23 (BioGRID) [PMID 26673895]; CDC25A (IntAct/BioGRID) [PMID 21988832]; CDC25B (BioGRID) [PMID 26673895]; CDC27 (BioGRID) [PMID 26673895]; CDC34 (BioGRID) [PMID 29564676]; CDC37L1 (IntAct/BioGRID) [PMID 25036637, 26673895]; CDC42 (BioGRID) [PMID 31478661]; CDC42EP1 (BioGRID) [PMID 26673895]; CDC7 (BioGRID) [PMID 26673895]; CDC73 (BioGRID) [PMID 26673895]; CDCA4 (BioGRID) [PMID 17141982]; CDCA8 (BioGRID) [PMID 17099693]; CDK1 (BioGRID) [PMID 23729730]; CDK16 (BioGRID) [PMID 26673895]; CDK17 (BioGRID) [PMID 26673895]; CDKN1B (BIND/BioGRID/HPRD) [PMID 11889117, 12529437, 19139918, 27175940]; CDKN2AIP (BioGRID) [PMID 26673895].
XPO1 interacts with CDT1 (BioGRID) [PMID 26673895]; CEBPD (IntAct/DIP/BioGRID) [PMID 20805509]; CENPA (BioGRID) [PMID 34079125]; CEP170 (BioGRID) [PMID 26673895]; CEP350 (BioGRID) [PMID 26673895]; CEP41 (BioGRID) [PMID 26673895]; CEP43 (BioGRID) [PMID 26673895]; CEP55 (BioGRID) [PMID 26673895]; CEP78 (BioGRID) [PMID 26673895]; CEP85 (BioGRID) [PMID 26673895]; CEP97 (BioGRID) [PMID 26673895]; CFAP20 (BioGRID) [PMID 26673895]; CFAP410 (BioGRID) [PMID 26673895]; CFTR (IntAct/BioGRID) [PMID 17110338, 26618866, 29924966, 36012204]; CHEK1 (BioGRID) [PMID 12676962]; CHMP2A (BioGRID) [PMID 26673895]; CHMP2B (BioGRID) [PMID 26673895]; CHMP4C (BioGRID) [PMID 26673895]; CHMP7 (BioGRID) [PMID 26673895]; CHORDC1 (BioGRID) [PMID 22833565]; CHP1 (BioGRID) [PMID 26673895]; CHRM4 (BioGRID) [PMID 33961781]; CHUK (BioGRID) [PMID 26673895]; CIITA (BioGRID/HPRD) [PMID 12517958, 18245089]; CINP (BioGRID) [PMID 26673895].
XPO1 interacts with CIP2A (BioGRID) [PMID 26673895]; CIT (BioGRID) [PMID 31586073]; CLASP1 (BioGRID) [PMID 26673895]; CLASP2 (BioGRID) [PMID 26673895]; CLASRP (BioGRID) [PMID 26673895]; CLINT1 (BioGRID) [PMID 26673895]; CLN3 (IntAct/BioGRID) [PMID 20562859, 23464991]; CLN5 (BioGRID) [PMID 23464991]; CLN6 (IntAct) [PMID 30177828]; CLPB (BioGRID) [PMID 26673895]; CLSPN (BioGRID) [PMID 26673895]; CLU (BioGRID) [PMID 21953454]; CNDP2 (BioGRID) [PMID 35831314]; CNOT1 (BioGRID) [PMID 26673895]; CNOT11 (BioGRID) [PMID 26673895]; CNOT2 (IntAct/BioGRID) [PMID 26496610, 26673895]; CNOT3 (BioGRID) [PMID 26673895]; CNOT4 (BioGRID) [PMID 26673895]; CNOT7 (BioGRID) [PMID 26673895]; CNOT9 (BioGRID) [PMID 26673895]; CNR2 (IntAct/BioGRID) [PMID 31616248]; CNTROB (BioGRID) [PMID 26673895]; COIL (BioGRID) [PMID 26673895, 34079125]; COLGALT1 (BioGRID) [PMID 35831314]; COMTD1 (BioGRID) [PMID 33961781].
XPO1 interacts with COPA (BioGRID) [PMID 26673895]; COPB1 (BioGRID) [PMID 26673895]; COPB2 (BioGRID) [PMID 26673895]; COPE (BioGRID) [PMID 26673895]; COPG1 (BioGRID) [PMID 26673895]; COPG2 (BioGRID) [PMID 26673895]; COPZ1 (BioGRID) [PMID 26673895]; COQ8A (IntAct/BioGRID) [PMID 32707033]; CPSF4 (BioGRID) [PMID 26673895]; CPSF6 (BioGRID) [PMID 26673895]; CRK (BioGRID/HPRD) [PMID 11839808]; CRTC1 (BioGRID) [PMID 26673895]; CRTC2 (BioGRID) [PMID 26673895]; CRTC3 (BioGRID) [PMID 26673895]; CRY1 (BioGRID) [PMID 25756610, 26673895]; CRY2 (BioGRID) [PMID 25756610, 26673895]; CRYBG1 (BioGRID) [PMID 26673895]; CSAG2 (IntAct) [PMID 32761762]; CSAG3 (IntAct) [PMID 32761762]; CSDE1 (BioGRID) [PMID 26673895]; CSE1L (BioGRID) [PMID 22939629]; CSNK1A1 (BioGRID) [PMID 26673895]; CSNK1D (BioGRID) [PMID 26673895]; CSNK1E (BioGRID) [PMID 26673895]; CSNK2A1 (BioGRID) [PMID 26673895].
XPO1 interacts with CSNK2A2 (BioGRID) [PMID 26673895]; CSNK2B (BioGRID) [PMID 26673895]; CSTF2 (BioGRID) [PMID 26344197]; CSTF2T (BioGRID) [PMID 26344197]; CSTF3 (BioGRID) [PMID 26344197]; CTDSP1 (BioGRID) [PMID 33961781]; CTNNB1 (BioGRID) [PMID 26673895, 27684187]; CTNND1 (BioGRID) [PMID 26673895]; CTPS2 (BioGRID) [PMID 26673895]; CTR9 (BioGRID) [PMID 26673895]; CUL3 (BioGRID) [PMID 35563538]; CUL4A (BioGRID) [PMID 30945288, 35831314]; CXADR (BioGRID) [PMID 34079125]; CYLD (BioGRID) [PMID 26673895, 31067453]; DAB2 (BioGRID) [PMID 26673895]; DAB2IP (BioGRID) [PMID 26673895]; DARS1 (BioGRID) [PMID 35831314]; DAXX (BioGRID) [PMID 26673895]; DBF4 (BioGRID) [PMID 26673895]; DBR1 (BioGRID) [PMID 26673895]; DCAF6 (BioGRID) [PMID 36688959]; DCAF7 (BioGRID) [PMID 26673895]; DCAF8 (IntAct/BioGRID) [PMID 22500989, 26673895]; DCP1A (BioGRID) [PMID 26673895]; DCP1B (BioGRID) [PMID 26673895].
XPO1 interacts with DCPS (BioGRID) [PMID 22863883]; DDRGK1 (BioGRID) [PMID 32807901]; DDTL (BioGRID) [PMID 22939629]; DDX1 (BioGRID) [PMID 22939629]; DDX17 (BioGRID) [PMID 26673895]; DDX19A (BioGRID) [PMID 22939629, 26344197, 26673895]; DDX19B (BioGRID) [PMID 26344197]; DDX3X (BIND/BioGRID/HPRD) [PMID 15507209, 26673895]; DDX47 (BioGRID) [PMID 26673895]; DDX5 (BioGRID) [PMID 26673895]; DDX56 (BioGRID) [PMID 26673895]; DDX6 (BioGRID) [PMID 26673895]; DEK (BioGRID) [PMID 26673895]; DENND1A (BioGRID) [PMID 26673895]; DENND1B (BioGRID) [PMID 26673895]; DENND4C (BioGRID) [PMID 26673895]; DENR (BioGRID) [PMID 26673895]; DEPDC1B (IntAct/BioGRID) [PMID 32203420]; DEPDC7 (BioGRID) [PMID 26673895]; DEPTOR (BioGRID) [PMID 26673895]; DESI1 (BioGRID) [PMID 29666234]; DGKZ (BioGRID) [PMID 26673895]; DHRS2 (HPRD) [PMID 16895915]; DHX16 (BioGRID) [PMID 26673895]; DHX35 (BioGRID) [PMID 26673895].
XPO1 interacts with DHX9 (IntAct/DIP) [PMID 19955415]; DIAPH3 (BioGRID) [PMID 26673895]; DICER1 (IntAct/DIP) [PMID 19955415]; DIS3L (BioGRID) [PMID 26673895]; DKC1 (BioGRID) [PMID 26673895]; DLD (BioGRID) [PMID 35831314]; DMD (BioGRID) [PMID 26673895]; DMWD (BioGRID) [PMID 26673895]; DNAAF10 (BioGRID) [PMID 26673895]; DNAAF3 (BioGRID) [PMID 26673895]; DNAJA2 (BioGRID) [PMID 26344197]; DNAJA4 (BioGRID) [PMID 26673895]; DNAJB6 (BioGRID) [PMID 26673895]; DNAJC11 (BioGRID) [PMID 26673895]; DNTTIP1 (BioGRID) [PMID 26673895]; DOCK3 (BioGRID) [PMID 32203420]; DOCK6 (BioGRID) [PMID 26673895]; DOCK7 (BioGRID) [PMID 26673895]; DOCK8 (BioGRID) [PMID 32203420]; DOT1L (BioGRID) [PMID 35850772]; DPYSL2 (BioGRID) [PMID 35831314]; DR1 (BioGRID) [PMID 22833565]; DRG1 (BioGRID) [PMID 26673895]; DRG2 (BioGRID) [PMID 26673895]; DROSHA (BioGRID) [PMID 26673895].
XPO1 interacts with DTNBP1 (BioGRID) [PMID 26673895]; DUSP7 (BioGRID) [PMID 26673895]; DVL1 (BioGRID) [PMID 26673895]; DVL2 (BioGRID) [PMID 26673895]; DVL3 (BioGRID) [PMID 26673895]; DYNC2I2 (BioGRID) [PMID 26673895]; DYRK1A (BioGRID) [PMID 26673895]; E2F4 (BioGRID) [PMID 12860972, 22833565]; E2F5 (HPRD) [PMID 12089160]; EAF1 (BioGRID) [PMID 26673895]; EAF2 (BioGRID) [PMID 26673895]; ECD (BioGRID) [PMID 26673895]; ECPAS (BioGRID) [PMID 26344197]; EDC3 (BioGRID) [PMID 26673895]; EDC4 (BioGRID) [PMID 26673895]; EEF1E1 (BioGRID) [PMID 35831314]; EEF2 (BioGRID/HPRD) [PMID 16263121, 22863883]; EEF2K (BioGRID) [PMID 26673895]; EFNB1 (BioGRID) [PMID 33961781]; EGFR (IntAct/BioGRID) [PMID 23956138, 35384245]; EGLN3 (BioGRID) [PMID 26972000]; EHBP1 (BioGRID) [PMID 26673895]; EID1 (BioGRID) [PMID 26673895]; EID2 (BioGRID) [PMID 26673895]; EIF2B1 (BioGRID) [PMID 26673895].
XPO1 interacts with EIF2B2 (BioGRID) [PMID 26673895]; EIF2B3 (BioGRID) [PMID 26673895]; EIF2B4 (BioGRID) [PMID 26673895]; EIF2B5 (BioGRID) [PMID 26673895]; EIF2S1 (BioGRID) [PMID 26673895]; EIF2S2 (BioGRID) [PMID 26673895]; EIF2S3 (BioGRID) [PMID 26673895]; EIF3C (BioGRID) [PMID 26673895]; EIF3D (BioGRID) [PMID 26673895]; EIF3E (BioGRID) [PMID 26673895]; EIF3H (BioGRID/HPRD) [PMID 16263121, 26673895]; EIF3L (BioGRID) [PMID 26673895]; EIF3M (HPRD) [PMID 16263121]; EIF4B (BioGRID) [PMID 26673895]; EIF4E2 (BioGRID) [PMID 26673895]; EIF4ENIF1 (BioGRID) [PMID 26673895]; EIF4G2 (BioGRID) [PMID 26673895]; EIF5 (BioGRID) [PMID 26673895]; EIF5A (BioGRID/HPRD) [PMID 10381392, 22939629]; EIF5B (BioGRID) [PMID 26673895]; ELAVL1 (BioGRID/HPRD) [PMID 11565755, 19322201]; EMC1 (BioGRID) [PMID 27342126]; ENAH (BioGRID) [PMID 26673895]; ENKD1 (BioGRID) [PMID 26673895]; ENTR1 (BioGRID) [PMID 26673895].
XPO1 interacts with EP300 (BioGRID) [PMID 30110629, 33742100]; EPAS1 (BioGRID) [PMID 23275444]; EPN1 (BioGRID) [PMID 26673895]; EPRS1 (BioGRID) [PMID 22939629, 26344197]; EPS15 (BioGRID) [PMID 26673895]; EPS15L1 (BioGRID) [PMID 26673895]; EPS8L2 (BioGRID) [PMID 26673895]; ERBB2 (IntAct/BioGRID) [PMID 16314522, 35384245]; ERBB4 (BioGRID) [PMID 28974580]; ERBIN (BioGRID) [PMID 26673895]; ERCC2 (BioGRID) [PMID 26673895]; ERCC6L (BioGRID) [PMID 26673895]; ERF (BioGRID/HPRD) [PMID 14729966, 26673895]; ERI1 (BioGRID) [PMID 26673895]; ERRFI1 (BioGRID) [PMID 26673895]; ESPL1 (BioGRID) [PMID 26673895]; ESR1 (BioGRID) [PMID 22266855]; ESR2 (BioGRID) [PMID 29509190]; ESS2 (BioGRID) [PMID 26673895]; ETF1 (BioGRID) [PMID 26673895]; ETFB (BioGRID) [PMID 26673895]; ETS2 (BioGRID) [PMID 12860972]; ETV3 (BioGRID) [PMID 26673895]; EVI5L (BioGRID) [PMID 26673895]; EVL (BioGRID) [PMID 26673895].
XPO1 interacts with EXOSC5 (BioGRID) [PMID 26673895]; EZH2 (IntAct/DIP/BioGRID) [PMID 19955415, 36517590]; FAM234A (BioGRID) [PMID 33961781]; FAM53B (BioGRID) [PMID 26673895]; FAM53C (BioGRID) [PMID 26673895]; FAM83A (BioGRID) [PMID 26673895]; FAM91A1 (BioGRID) [PMID 26673895]; FAM98B (BioGRID) [PMID 26673895]; FANCD2 (DIP) [PMID 20805509]; FANCG (BioGRID) [PMID 26673895]; FARP2 (BioGRID) [PMID 26673895]; FASN (HPRD) [PMID 16263121]; FBL (BioGRID) [PMID 26673895]; FBLIM1 (BioGRID) [PMID 26673895]; FBP1 (BioGRID) [PMID 32041737]; FBRS (BioGRID) [PMID 26673895]; FBRSL1 (BioGRID) [PMID 26673895]; FBXL4 (BioGRID) [PMID 26673895]; FBXO25 (BioGRID) [PMID 20473970]; FBXO7 (BioGRID) [PMID 21378169]; FBXO9 (BioGRID) [PMID 26673895]; FBXW10 (BioGRID) [PMID 26673895]; FBXW5 (BioGRID) [PMID 26673895]; FBXW7 (BioGRID) [PMID 29346117]; FBXW8 (BioGRID) [PMID 26673895].
XPO1 interacts with FCHO2 (BioGRID) [PMID 26673895]; FDPS (BioGRID) [PMID 26344197]; FERMT1 (BioGRID) [PMID 26673895]; FERMT2 (BioGRID) [PMID 22863883, 26673895]; FHIP2A (BioGRID) [PMID 26673895]; FIP1L1 (BioGRID) [PMID 26673895]; FKBP15 (BioGRID) [PMID 26673895]; FKBP4 (BioGRID) [PMID 35831314]; FKBPL (BioGRID) [PMID 26673895]; FLNA (HPRD) [PMID 16263121]; FLNB (BioGRID) [PMID 35831314]; FN1 (IntAct/BioGRID) [PMID 19738201]; FOXA1 (BioGRID) [PMID 27926873]; FOXK1 (BioGRID) [PMID 26673895]; FOXK2 (BioGRID) [PMID 26673895]; FOXO1 (BioGRID) [PMID 26673895]; FOXO3 (BioGRID) [PMID 26673895]; FOXO4 (BioGRID/HPRD) [PMID 11313479]; FPR1 (BioGRID) [PMID 33961781]; FRA10AC1 (BioGRID) [PMID 26673895]; FRAT2 (BioGRID) [PMID 26673895]; FRMD4B (BioGRID) [PMID 26673895]; FYCO1 (BioGRID) [PMID 26673895]; FZR1 (BioGRID) [PMID 31420536]; G3BP1 (IntAct) [PMID 34901782].
XPO1 interacts with G6PD (BioGRID) [PMID 26344197]; GAB2 (BioGRID) [PMID 26673895]; GABARAPL1 (BioGRID) [PMID 26673895]; GABRA1 (BioGRID) [PMID 36030824]; GAPDH (HPRD) [PMID 16263121]; GAPVD1 (BioGRID) [PMID 26673895]; GAREM1 (BioGRID) [PMID 26673895]; GARS1 (BioGRID) [PMID 35831314]; GBE1 (BioGRID) [PMID 35831314]; GEMIN2 (BioGRID) [PMID 26673895]; GFPT1 (BioGRID) [PMID 26344197]; GFPT2 (BioGRID) [PMID 26344197]; GFUS (BioGRID) [PMID 26344197]; GGA2 (BioGRID) [PMID 26673895]; GIGYF1 (BioGRID) [PMID 26673895]; GIGYF2 (BioGRID) [PMID 26673895]; GLCCI1 (BioGRID) [PMID 26673895]; GMIP (BioGRID) [PMID 26673895]; GNAI2 (HPRD) [PMID 16263121]; GNAI3 (BioGRID) [PMID 22863883]; GNAS (BioGRID) [PMID 26673895]; GNB1 (BioGRID) [PMID 26673895]; GNB2 (BioGRID) [PMID 26673895]; GNB4 (BioGRID) [PMID 26673895]; GNPAT (BioGRID) [PMID 26673895].
XPO1 interacts with GOLGA2 (BioGRID) [PMID 26673895]; GOLPH3 (BioGRID) [PMID 35831314]; GORASP1 (BioGRID) [PMID 26673895]; GORASP2 (BioGRID) [PMID 26673895]; GPALPP1 (BioGRID) [PMID 26673895]; GPATCH2 (BioGRID) [PMID 26673895]; GPATCH2L (BioGRID) [PMID 26673895]; GPBP1L1 (BioGRID) [PMID 26673895]; GPKOW (BioGRID) [PMID 26673895]; GPN1 (BioGRID) [PMID 26673895]; GPN2 (BioGRID) [PMID 26673895]; GPN3 (BioGRID) [PMID 26673895]; GPR17 (BioGRID) [PMID 33961781]; GPR182 (BioGRID) [PMID 33961781]; GPR45 (BioGRID) [PMID 33961781]; GPR55 (BioGRID) [PMID 33961781]; GPS2 (BioGRID) [PMID 26673895]; GPSM1 (BioGRID) [PMID 26673895]; GRB10 (BioGRID) [PMID 26673895]; GRHL1 (IntAct) [PMID 35013237]; GRK6 (IntAct/BioGRID) [PMID 32707033]; GRWD1 (BioGRID) [PMID 26673895, 29991511]; GSK3B (BioGRID) [PMID 26673895, 30711629]; GSPT1 (BioGRID) [PMID 26673895]; GSTCD (BioGRID) [PMID 26673895].
XPO1 interacts with GTF2F1 (BioGRID) [PMID 26673895]; GTF2F2 (BioGRID) [PMID 26673895]; GTF2H2 (BioGRID) [PMID 26673895]; GTF2H2C (BioGRID) [PMID 26673895]; GTF2H2C_2 (BioGRID) [PMID 26673895]; GTF3C3 (BioGRID) [PMID 26673895]; GTF3C5 (BioGRID) [PMID 26673895]; GTSE1 (BioGRID) [PMID 26673895]; GYG1 (BioGRID) [PMID 26673895]; GYS1 (BioGRID) [PMID 26673895]; H4C1 (BioGRID) [PMID 27248496]; H4C11 (BioGRID) [PMID 27248496]; H4C12 (BioGRID) [PMID 27248496]; H4C13 (BioGRID) [PMID 27248496]; H4C14 (BioGRID) [PMID 27248496]; H4C15 (BioGRID) [PMID 27248496]; H4C16 (BioGRID) [PMID 27248496]; H4C2 (BioGRID) [PMID 27248496]; H4C3 (BioGRID) [PMID 27248496]; H4C4 (BioGRID) [PMID 27248496]; H4C5 (BioGRID) [PMID 27248496]; H4C6 (BioGRID) [PMID 27248496]; H4C8 (BioGRID) [PMID 27248496]; H4C9 (BioGRID) [PMID 27248496]; HACD1 (IntAct/BioGRID) [PMID 28330616].
XPO1 interacts with HAPSTR1 (BioGRID) [PMID 35776542]; HAUS1 (BioGRID) [PMID 26673895]; HAUS2 (BioGRID) [PMID 26673895]; HAUS3 (BioGRID) [PMID 26673895]; HAUS4 (BioGRID) [PMID 26673895]; HAUS5 (BioGRID) [PMID 26673895]; HAUS6 (BioGRID) [PMID 26673895]; HAUS7 (BioGRID) [PMID 26673895]; HAUS8 (BioGRID) [PMID 26673895]; HAX1 (IntAct/BioGRID) [PMID 23164465, 26673895]; HBS1L (BioGRID) [PMID 26673895]; HDAC3 (BioGRID/HPRD) [PMID 11779848, 17141982, 26673895]; HDAC5 (BioGRID) [PMID 21081666, 26673895]; HDAC6 (BioGRID) [PMID 22334690, 26673895]; HEATR5B (BioGRID) [PMID 26673895]; HERC2 (BioGRID) [PMID 29511261]; HERC5 (BioGRID) [PMID 34147029]; HEXIM2 (BioGRID) [PMID 26673895]; HIF1A (BioGRID) [PMID 18687685]; HIF1AN (BioGRID) [PMID 26673895]; HIRIP3 (BioGRID) [PMID 26673895]; HMG20B (BioGRID) [PMID 26673895]; HMGB1 (BioGRID) [PMID 36585612]; HNF4A (BIND/BioGRID) [PMID 10882110, 14988562]; HNRNPA1 (BioGRID) [PMID 26673895].
XPO1 interacts with HNRNPC (BioGRID) [PMID 26673895]; HNRNPH1 (BioGRID) [PMID 26760575]; HNRNPH3 (BioGRID) [PMID 26673895]; HNRNPK (BioGRID) [PMID 22863883]; HNRNPM (BioGRID) [PMID 26673895]; HNRNPUL1 (BioGRID) [PMID 35831314]; HOOK2 (BioGRID) [PMID 26673895]; HP1BP3 (BioGRID) [PMID 26673895]; HPCAL1 (BioGRID) [PMID 26673895]; HPS6 (BioGRID) [PMID 26673895]; HROB (BioGRID) [PMID 26673895]; HSP90AA1 (BioGRID) [PMID 16263121]; HSP90AB1 (IntAct/BioGRID/HPRD) [PMID 16263121]; HSPA1A (HPRD) [PMID 16263121]; HSPA1B (HPRD) [PMID 16263121]; HSPA1L (BioGRID) [PMID 22863883]; HSPA5 (BioGRID) [PMID 36042349]; HSPA8 (BioGRID) [PMID 32687490]; HSPA9 (BioGRID) [PMID 21988832]; HSPB1 (IntAct/BioGRID) [PMID 25277244]; HSPB8 (BioGRID) [PMID 26673895]; HSPH1 (HPRD) [PMID 16263121]; HTN1 (BioGRID) [PMID 22833565]; HUWE1 (BioGRID) [PMID 25147182]; IARS2 (HPRD) [PMID 16263121].
XPO1 interacts with IER5 (BioGRID) [PMID 26673895]; IFITM3 (IntAct/BioGRID) [PMID 30833792]; IFT56 (BioGRID) [PMID 26673895]; IGF1R (IntAct/BioGRID) [PMID 35384245]; IGF2BP1 (BioGRID) [PMID 26673895]; IK (BioGRID) [PMID 26673895]; IKBKG (IntAct) [PMID 14743216]; IL33 (BioGRID) [PMID 26673895]; ILK (IntAct/BioGRID) [PMID 25852190]; ILRUN (BioGRID) [PMID 26673895]; INPPL1 (BioGRID) [PMID 26673895]; IPO11 (BioGRID) [PMID 26344197]; IPO4 (DIP) [PMID 20805509]; IPO5 (BioGRID) [PMID 26344197]; IPO9 (BioGRID) [PMID 26344197]; IQCB1 (BioGRID) [PMID 26673895]; IQCJ-SCHIP1 (BioGRID) [PMID 26673895]; IQSEC1 (BioGRID) [PMID 26673895]; IQSEC2 (BioGRID) [PMID 26673895]; IRAK1 (IntAct/BioGRID) [PMID 26673895, 32707033]; IRF3 (BioGRID) [PMID 26673895]; IRF5 (HPRD) [PMID 15556946]; IRS2 (BioGRID) [PMID 26673895]; ITGA4 (BioGRID) [PMID 22623428]; ITGB1BP1 (BioGRID) [PMID 26673895].
XPO1 interacts with IWS1 (BioGRID) [PMID 26673895]; JADE3 (BioGRID) [PMID 26673895]; JUN (IntAct) [PMID 25609649]; KANK2 (BioGRID) [PMID 26673895]; KAT7 (BioGRID) [PMID 26673895]; KATNIP (BioGRID) [PMID 26673895]; KCMF1 (BioGRID) [PMID 26673895]; KCTD20 (BioGRID) [PMID 26673895]; KCTD3 (BioGRID) [PMID 26673895]; KCTD5 (BioGRID) [PMID 26673895]; KCTD9 (BioGRID) [PMID 36055981]; KDM3B (BioGRID) [PMID 26673895]; KDM5C (IntAct/BioGRID) [PMID 26496610]; KEAP1 (BioGRID) [PMID 26673895]; KHNYN (BioGRID) [PMID 26673895]; KIAA1191 (BioGRID) [PMID 26673895]; KIAA1217 (BioGRID) [PMID 26673895]; KIF14 (BioGRID) [PMID 31586073]; KIF20A (BioGRID) [PMID 26673895]; KIF23 (BioGRID) [PMID 31586073]; KLF5 (BioGRID) [PMID 26673895]; KLF8 (BioGRID) [PMID 21518760]; KLHDC3 (BioGRID) [PMID 26673895]; KLHL20 (BioGRID) [PMID 26673895]; KNDC1 (BioGRID) [PMID 26673895].
XPO1 interacts with KPNA2 (BioGRID) [PMID 35271311]; KPNB1 (BioGRID) [PMID 35271311]; KSR1 (BioGRID) [PMID 26673895]; L3MBTL2 (BioGRID) [PMID 26673895]; L3MBTL3 (IntAct/BioGRID) [PMID 26496610]; LAMB1 (BioGRID) [PMID 35271311]; LARP4B (BioGRID) [PMID 26673895]; LAS1L (BioGRID) [PMID 26673895]; LATS2 (IntAct/BioGRID) [PMID 32707033]; LDHA (HPRD) [PMID 16263121]; LEO1 (BioGRID) [PMID 26673895]; LGALS7 (BioGRID) [PMID 26673895]; LGALS7B (BioGRID) [PMID 26673895]; LGALS9 (BioGRID) [PMID 31995728]; LIMCH1 (BioGRID) [PMID 26673895]; LIMD1 (BioGRID) [PMID 26673895]; LIN37 (BioGRID) [PMID 26673895]; LIN7C (BioGRID) [PMID 26673895]; LIN9 (BioGRID) [PMID 26673895]; LINC01554 (BioGRID) [PMID 30809309]; LMBR1L (BioGRID) [PMID 31073040]; LMNB1 (BioGRID) [PMID 34079125]; LORICRIN (BioGRID) [PMID 26673895]; LPAR4 (IntAct/BioGRID) [PMID 28514442]; LPIN1 (BioGRID) [PMID 26673895].
XPO1 interacts with LPIN3 (BioGRID) [PMID 26673895]; LPP (BioGRID) [PMID 26673895]; LRCH1 (BioGRID) [PMID 26673895]; LRRC31 (BioGRID) [PMID 33005030]; LRRC57 (BioGRID) [PMID 26673895]; LRRC58 (BioGRID) [PMID 26673895]; LRRK2 (IntAct) [PMID 31046837]; LSM1 (BioGRID) [PMID 26673895]; LSM11 (BioGRID) [PMID 26673895]; LSM14A (BioGRID) [PMID 26673895]; LSM14B (BioGRID) [PMID 26673895]; LSM4 (BioGRID) [PMID 26673895]; LSS (BioGRID) [PMID 26673895]; LTV1 (BioGRID) [PMID 26673895]; LUC7L (BioGRID) [PMID 26673895]; LZTS2 (BioGRID) [PMID 26673895]; MACIR (BioGRID) [PMID 26673895]; MADD (BioGRID) [PMID 26673895]; MAGEA10 (IntAct/BioGRID) [PMID 26496610]; MAGED2 (BioGRID) [PMID 26673895]; MALT1 (BioGRID) [PMID 26673895]; MAML1 (BioGRID) [PMID 26673895]; MAML2 (BioGRID) [PMID 26673895]; MAP1B (BioGRID) [PMID 35777956]; MAP2K2 (IntAct/BioGRID) [PMID 26673895, 32707033].
XPO1 interacts with MAP2K7 (IntAct/BioGRID) [PMID 26673895, 32707033]; MAP3K1 (BioGRID) [PMID 26673895]; MAP3K20 (BioGRID) [PMID 26673895]; MAP3K3 (BioGRID) [PMID 26673895]; MAP3K7 (BioGRID) [PMID 26673895]; MAP3K8 (BioGRID) [PMID 26673895]; MAP4K4 (BioGRID) [PMID 26673895]; MAPK6 (HPRD) [PMID 12915405]; MAPK7 (BioGRID) [PMID 26673895]; MAPKAP1 (BioGRID) [PMID 26673895]; MAPKAPK2 (BioGRID) [PMID 26673895]; MAPRE1 (BioGRID) [PMID 35271311]; MAPT (IntAct) [PMID 35063084]; MARCHF7 (BioGRID) [PMID 26673895]; MARS1 (BioGRID) [PMID 35831314]; MAT1A (BioGRID) [PMID 26344197]; MAT2A (BioGRID) [PMID 26344197]; MAT2B (BioGRID) [PMID 26344197]; MAX (BioGRID) [PMID 26673895]; MCM2 (BioGRID) [PMID 25963833]; MCM3AP (BioGRID) [PMID 26673895]; MCM8 (BioGRID) [PMID 26673895]; MCRS1 (BioGRID) [PMID 26673895]; MCTS1 (BioGRID) [PMID 26673895]; MDH1 (HPRD) [PMID 16263121].
XPO1 interacts with MDM2 (BioGRID) [PMID 24798327]; MED12 (BioGRID) [PMID 26673895]; MEF2A (BioGRID) [PMID 26673895]; MEF2D (BioGRID) [PMID 26673895]; MEN1 (BioGRID) [PMID 35850772]; MEPCE (BioGRID) [PMID 17643375]; METAP2 (BioGRID) [PMID 26673895]; METTL22 (BioGRID) [PMID 24140279]; MEX3C (BioGRID) [PMID 26673895]; MEX3D (BioGRID) [PMID 26673895]; MFAP1 (BioGRID) [PMID 26673895]; MFSD4A (BioGRID) [PMID 33961781]; MIS12 (BioGRID) [PMID 26673895]; MITF (BioGRID) [PMID 26673895]; MKNK1 (BioGRID) [PMID 26673895]; MKRN2 (BioGRID) [PMID 26673895]; MKS1 (BioGRID) [PMID 26673895]; MLF2 (BioGRID) [PMID 26673895]; MLLT3 (BioGRID) [PMID 26673895]; MLST8 (BioGRID) [PMID 26673895]; MLXIP (BioGRID) [PMID 26673895]; MLXIPL (BioGRID) [PMID 26673895, 34461288]; MMS19 (BioGRID) [PMID 22678362]; MOB3C (BioGRID) [PMID 37536630]; MOCOS (BioGRID) [PMID 26673895].
XPO1 interacts with MON1A (BioGRID) [PMID 26673895]; MON2 (BioGRID) [PMID 35831314]; MPHOSPH9 (BioGRID) [PMID 26673895]; MPLKIP (BioGRID) [PMID 26673895]; MROH6 (BioGRID) [PMID 26673895]; MRTFA (BioGRID) [PMID 26673895]; MRTFB (BioGRID) [PMID 26673895]; MRTO4 (BioGRID) [PMID 21048991]; MS4A4A (IntAct/BioGRID) [PMID 30833792]; MSH2 (BioGRID) [PMID 35831314]; MSH5 (BioGRID) [PMID 26673895]; MSN (BioGRID) [PMID 35831314]; MTA2 (IntAct/DIP) [PMID 19955415]; MTFR1L (BioGRID) [PMID 26673895]; MTHFD1 (HPRD) [PMID 16263121]; MTMR14 (BioGRID) [PMID 26673895]; MTMR9 (BioGRID) [PMID 26673895]; MTOR (BioGRID) [PMID 26673895]; MTREX (BioGRID) [PMID 26673895]; MVB12A (BioGRID) [PMID 26673895]; MYC (IntAct/BioGRID) [PMID 17314511, 26673895, 29467282, 32140074, 35013218, 36424410]; MYCN (BioGRID) [PMID 35013218]; MYG1 (HPRD) [PMID 16263121]; MYH9 (HPRD) [PMID 16263121]; MYO10 (BioGRID) [PMID 26673895].